iModulon: Fur-1 iModulon
Species: Escherichia coli K-12 MG1655
Database: iModulonDB, dataset precise815
Regulator: Fur
Category: Metal Homeostasis
Overlap with the known regulon: precision 69%, recall 27%
Method: independent component analysis of an RNA expression compendium
Expression variance explained: 1.03%

Member genes:
- fhuC (b0151): iron(III) hydroxamate ABC transporter ATP binding subunit [Inorganic ion transport and metabolism]
- fhuD (b0152): iron(III) hydroxamate ABC transporter periplasmic binding protein [Inorganic ion transport and metabolism]
- fhuB (b0153): iron(III) hydroxamate ABC transporter membrane subunit [Inorganic ion transport and metabolism]
- entD (b0583): phosphopantetheinyl transferase EntD [Coenzyme transport and metabolism]
- fepA (b0584): ferric enterobactin outer membrane transporter [Inorganic ion transport and metabolism]
- fes (b0585): enterochelin esterase [Inorganic ion transport and metabolism]
- ybdZ (b4511): enterobactin biosynthesis protein YbdZ [Function unknown]
- entF (b0586): apo-serine activating enzyme [Secondary metabolites biosynthesis, transport, and catabolism]
- fepC (b0588): ferric enterobactin ABC transporter ATP binding subunit [Inorganic ion transport and metabolism]
- fepG (b0589): ferric enterobactin ABC transporter membrane subunit FepG [Inorganic ion transport and metabolism]
- entS (b0591): enterobactin exporter EntS [Amino acid transport and metabolism]
- entC (b0593): isochorismate synthase EntC [Coenzyme transport and metabolism]
- entE (b0594): 2,3-dihydroxybenzoate-AMP ligase [Secondary metabolites biosynthesis, transport, and catabolism]
- entB (b0595): enterobactin synthase component B [Secondary metabolites biosynthesis, transport, and catabolism]
- entA (b0596): 2,3-dihydro-2,3-dihydroxybenzoate dehydrogenase [Lipid transport and metabolism]
- entH (b0597): proofreading thioesterase in enterobactin biosynthesis [Secondary metabolites biosynthesis, transport, and catabolism]
- ybiI (b0803): zinc finger domain-containing protein YbiI [Signal transduction mechanisms]
- ybiX (b0804): PKHD-type hydroxylase YbiX [Function unknown]
- fiu (b0805): putative iron siderophore outer membrane transporter [Inorganic ion transport and metabolism]
- fhuE (b1102): ferric coprogen/ferric rhodotorulic acid outer membrane transporter [Inorganic ion transport and metabolism]
- yncE (b1452): PQQ-like domain-containing protein YncE [Function unknown]
- sufD (b1681): Fe-S cluster scaffold complex subunit SufD [Post-translational modification, protein turnover,and chaperones]
- ydiE (b1705): PF10636 family protein YdiE [Inorganic ion transport and metabolism]
- cirA (b2155): ferric dihyroxybenzoylserine outer membrane transporter [Inorganic ion transport and metabolism]
- nrdE (b2675): ribonucleoside-diphosphate reductase 2 subunit alpha [Nucleotide transport and metabolism]
- nrdF (b2676): ribonucleoside-diphosphate reductase 2 subunit beta [Nucleotide transport and metabolism]
